Organism: Homo sapiens
Source: miEAA, NPInter mature

microRNAs (1):
hsa-miR-744-3p

microRNA set: AC005264.2
